GO term: negative regulation of translation in response to stress
Species: Macaca mulatta
Database: Gene Ontology annotations
Description: Any process that stops, prevents or reduces the rate of translation as a result of a stimulus indicating the organism is under stress.
Identifier: GO:0032055
Synonyms: down regulation of translation in response to stress; down-regulation of translation in response to stress; downregulation of translation in response to stress
Parent terms: is a negative regulation of translation; is a regulation of translation in response to stress
Child terms with annotated genes: negative regulation of translation in response to endoplasmic reticulum stress (2)
Aspect: biological process
Evidence codes: IEA electronic annotation; ISS sequence or structural similarity

Genes annotated directly (2):
- A0A5F7ZAL9: involved in, IEA
- ANG (angiogenin): involved in, ISS

Further genes annotated to more specific terms (2):
DNAJC3, SESN2
